Organism: Homo sapiens
Source: Harmonizome dataset HuGE Navigator Gene-Phenotype Associations
Set type: phenotype
Association: gene-phenotype associations by automated GWAS curation
Measurement: genetic association by text-mining

Genes (14):
CCR5 CXCL12 CYP19A1 CYP2C19 HFE HLA-A HLA-B HLA-C IL10 LTA MDM2 TNF TP53 TXNDC5

Gene set: Hepatitis, Viral, Human
INFLAMMATION of the LIVER in humans due to infection by VIRUSES. There are several significant types of human viral hepatitis with infection caused by enteric-transmission ( HEPATITIS A; HEPATITIS E) or blood transfusion ( HEPATITIS B; HEPATITIS C; and HEPATITIS D). (Experimental Factor Ontology, EFO_0004196)
